Organism: Xenopus tropicalis
Source: Alliance of Genome Resources disease annotations
Evidence codes: IEA electronic annotation

Associated genes (4):
- LOC100495918 (C-type natriuretic peptide 1): marker via orthology, IEA based on NPPB (Hsa)
- hspa1l (heat shock protein family A (Hsp70) member 1 like): marker via orthology, IEA based on HSPA1A (Hsa)
- hsp70 (heat shock 70kDa protein): marker via orthology, IEA based on HSPA1A (Hsa)
- hspa1b (heat shock protein family A (Hsp70) member 1B): marker via orthology, IEA based on HSPA1A (Hsa)

Disease: systolic heart failure
Heart failure caused by abnormal myocardial contraction during SYSTOLE leading to defective cardiac emptying.
Identifier: DOID:9651
Synonyms: Systolic Heart Failures
Parent terms: is a congestive heart failure
